Compound: Diallyl trisulfide
Species: Homo sapiens
Database: DSigDB
Evidence: ChEMBL activity

Targets (3):
- ALDH1A1 (aldehyde dehydrogenase 1 family member A1): Potency 12589.3 nM
- HPGD (15-hydroxyprostaglandin dehydrogenase): Potency 28183.8 nM
- KAT2A (lysine acetyltransferase 2A): Potency 22387.2 nM
